microRNA set: MPLKIP
Species: Homo sapiens
Database: miEAA, miRTarBase mature

microRNAs (123):
hsa-miR-6134, hsa-miR-519a-3p, hsa-miR-6887-5p, hsa-miR-6851-5p, hsa-miR-1253, hsa-miR-6499-3p, hsa-miR-519b-3p, hsa-miR-1910-3p, hsa-miR-3680-5p, hsa-miR-34c-3p, hsa-miR-302f, hsa-miR-6715b-5p, hsa-miR-4722-5p, hsa-miR-4728-5p, hsa-miR-6880-5p, hsa-miR-3160-3p, hsa-miR-6770-5p, hsa-miR-33a-3p, hsa-miR-6779-5p, hsa-miR-4725-3p, hsa-miR-6778-3p, hsa-miR-4729, hsa-miR-30c-2-3p, hsa-miR-6785-5p, hsa-miR-940,
hsa-miR-7106-5p, hsa-miR-203b-3p, hsa-miR-4279, hsa-miR-558, hsa-miR-6893-5p, hsa-miR-519c-3p, hsa-miR-4768-3p, hsa-miR-1976, hsa-miR-6750-3p, hsa-miR-8055, hsa-miR-1227-3p, hsa-miR-107, hsa-miR-129-5p, hsa-miR-7515, hsa-miR-4494, hsa-miR-3135b, hsa-miR-4722-3p, hsa-miR-143-5p, hsa-miR-4438, hsa-miR-6511a-5p, hsa-miR-5693, hsa-miR-3652, hsa-miR-6795-5p, hsa-miR-377-5p, hsa-miR-562,
hsa-miR-122-5p, hsa-miR-4747-5p, hsa-miR-142-3p, hsa-miR-548c-3p, hsa-miR-1273h-5p, hsa-miR-3944-5p, hsa-miR-1827, hsa-miR-6086, hsa-miR-504-3p, hsa-miR-30c-1-3p, hsa-miR-3689a-3p, hsa-miR-374a-3p, hsa-miR-4661-5p, hsa-miR-4781-5p, hsa-miR-3689b-3p, hsa-miR-2115-3p, hsa-miR-3689c, hsa-miR-2467-3p, hsa-miR-331-3p, hsa-miR-5582-5p, hsa-miR-6780b-5p, hsa-miR-921, hsa-miR-4649-3p, hsa-miR-30b-3p, hsa-miR-5589-3p,
hsa-miR-3202, hsa-miR-9500, hsa-miR-887-5p, hsa-miR-6788-5p, hsa-miR-6780a-5p, hsa-miR-6789-3p, hsa-miR-3612, hsa-miR-1247-3p, hsa-miR-7-5p, hsa-miR-499b-5p, hsa-miR-6513-3p, hsa-miR-409-3p, hsa-miR-103a-3p, hsa-miR-619-5p, hsa-miR-455-3p, hsa-miR-3689d, hsa-miR-4257, hsa-miR-650, hsa-miR-4430, hsa-miR-4269, hsa-miR-4475, hsa-miR-625-5p, hsa-miR-7151-3p, hsa-miR-665, hsa-miR-149-3p,
hsa-miR-6799-5p, hsa-miR-7847-3p, hsa-miR-4282, hsa-miR-219b-3p, hsa-miR-6516-5p, hsa-miR-3942-3p, hsa-miR-6073, hsa-miR-7160-5p, hsa-miR-6727-3p, hsa-miR-5698, hsa-miR-6883-5p, hsa-miR-4519, hsa-miR-5196-5p, hsa-miR-6506-5p, hsa-miR-4487, hsa-miR-6808-5p, hsa-miR-4764-3p, hsa-miR-3174, hsa-miR-4271, hsa-miR-6747-3p, hsa-miR-4252, hsa-miR-7158-3p, hsa-miR-298
